# Mesenchymal stem cell, Ligament

Organism: Homo sapiens
Source: CellMarker 2.0
Tissue: Ligament
Condition: normal

Marker genes (21):
- PTPRC (protein tyrosine phosphatase receptor type C): reported as CD45; review (PMID 23881068)
- NT5E (5'-nucleotidase ecto): reported as CD73; review (PMID 23881068)
- ITGB1 (integrin subunit beta 1): reported as CD29; review (PMID 23881068)
- ALCAM (activated leukocyte cell adhesion molecule): reported as CD166; review (PMID 23881068)
- PECAM1 (platelet and endothelial cell adhesion molecule 1): reported as CD31; review (PMID 23881068)
- MCAM (melanoma cell adhesion molecule): reported as CD146; review (PMID 23881068)
- CD34 (CD34 molecule): review (PMID 23881068)
- CD14 (CD14 molecule): review (PMID 23881068)
- CD74 (CD74 molecule): review (PMID 23881068)
- ITGAX (integrin subunit alpha X): review (PMID 23881068)
- CD163 (CD163 molecule): review (PMID 23881068)
- CDH5 (cadherin 5): reported as CD144; review (PMID 23881068)
- CD53 (CD53 molecule): review (PMID 23881068)
- CD40 (CD40 molecule): review (PMID 23881068)
- THY1 (Thy-1 cell surface antigen): reported as CD90; review (PMID 23881068)
- PROM1 (prominin 1): reported as CD133; review (PMID 23881068)
- ITGA3 (integrin subunit alpha 3): review (PMID 23881068)
- VCAM1 (vascular cell adhesion molecule 1): reported as CD106; review (PMID 23881068)
- ADGRE5 (adhesion G protein-coupled receptor E5): reported as CD97; review (PMID 23881068)
- ENG (endoglin): review (PMID 23881068)
- CD44 (CD44 molecule (IN blood group)): review (PMID 23881068)

Cell Ontology: CL:0000134
Papers: Mesenchymal stem cells in joint disease and repair. Nature reviews. Rheumatology 2013 (PMID 23881068)
